Chaf1b (chromatin assembly factor 1, subunit B) (part 2 of 2)
Mus musculus, TFLink, small- and large-scale evidence

Targets, continued:
Mypop, Zfp810, Mrpl46, Tpgs2, Inpp1, Atp5mg, Eya3, Col15a1, Cltc, Gins4, Arhgap4, Ccdc59, Ccni, Srebf2, Atn1, Nfkbid, Ap3d1, Thoc3, Pdpr, Snx18, Mtarc2, Kremen1, Gk5, Selenoo, Utp6,
Cbarp, Osbpl8, Srebf1, D2hgdh, Kat2a, Erlin1, Spcs1, Pisd, Capn15, Xpo6, Pfas, Cox6a1, Agrn, Diaph3, Acad9, Pex11a, Nt5c2, Arl5a, Dus2, Yipf2, Slc35h1, Ncbp2, Gatd3a, Garnl3, Gm20503,
Kif14, Foxo3, Nup37, Stmn1, Ppox, Rapsn, P4ha1, Slc4a2, Ttc16, Mogat1, Mfsd11, 2810021J22Rik, Sepsecs, Dnajc16, Dip2a, Ogfrl1, Dlg1, Haus3, Timm17b, Taf6l, Snx8, Rnf7, Mrpl30, Klhl7, Aff2,
Rc3h2, Nf2, Tspyl1, Kazald1, Ppp1r13l, Gorasp2, Hsd11b1, Pim3, Spata33, Lcmt1, Dedd, Gtf2h1, Fblim1, Polg, Efhd2, Rex1bd, Fam3c, Zfp593, Gon7, Gm42791, Zfp846, Tspan14, Fbxo3, Myb, Zfp995,
Aspscr1, Necap1, Evi2a, Btbd19, Purg, Cask, Alkbh6, Nipsnap1, Cyth1, Hlf, Aars2, Tspoap1, Zfp623, Gpc2, Rdh14, Pcbp2, Pgam5, Psmb3, Smc5, Mgat1, H2bc21, Invs, Hbs1l, Smap2, Cenpu,
Atg2a, Virma, Mttp, Sgcb, Pias2, Cep128, Mecr, Ppp1r3e, Klhdc3, Ntaq1, Tmem68, Cul4b, Agtrap, Trmt10a, Mrps10, Nudt19, Fbxo46, Washc1, Arf3, Ubxn11, Pop4, Azin1, Tbc1d12, Washc4, Mob1b,
Vcpip1, Psmc2, Dag1, Zc3h3, Sqor, Sbk1, Cfap52, Tmem135, Cdk17, Copg1, Phb2, Prrc2c, Flot1, Fbxo11, Eri2, Ube2e2, Psmd11, Rxrb, Pnrc1, Bmpr1a, Nkd1, Csrp1, Myef2, Rab3gap2, Capza1,
Pigk, Smyd3, Snx16, Cyrib, Ubald1, Ghdc, Bid, Bpnt2, Grwd1, Aph1a, Lima1, Dgcr6, Nxt1, Zfp329, Nop2, Armc8, Rela, Mrps9, Ccdc61, Chrnd, Tm2d3, Cnnm2, Pcnx3, Erc1, Bmp2k,
Bloc1s4, Naa12, Phb1, Flt3, Tipin, Ppp2r2a, Dok1, Hyal2, Mbtd1, Gabpb1, Slc25a26, Cep290, Pierce2, Plekha3, Atic, Dmwd, Tlcd1, Stag3, Rest, Npat, Fchsd1, Ccnd3, Zng1, Aftph, Baz2b,
Ppfibp1, Keap1, Nr1h2, Zcchc10, Bpnt1, Styx, Tpx2, Slc16a13, Trim45, Scrib, Acbd5, Trappc2l, Lsm7, Nvl, Urgcp, Cep41, Zfp703, Ift81, Ccnt2, Gcdh, Pradc1, Spata1, Klc4, Abhd14a, Vps37d,
Atg3, Trmt11, Pgam1, Psme4, Gm20695, Smyd2, Stkld1, Snx20, Naa25, Myl6b, Nek1, Lypla2, Slc25a29, Pex10, Lrrc58, Edem2, Kdm5b, Bptf, Ccnl2, Las1l, 9430015G10Rik, Als2, Fbxo34, Alg9, Uap1l1,
Nprl3, Tbcd, Cdkn2a, 3110001I22Rik, Pxylp1, Dhodh, Katnal1, Cbl, Mbtps1, Atxn2l, Vkorc1, Mfn1, Trip4, Gmeb2, Rgp1, Klhl36, Gm9958, Pwp2, Snhg11, Cyren, Rrp15, Mgat4b, Hnrnpa1, Copz1, Arl16,
Cox19, Spryd7, Psen1, Otud6b, Nup155, Mea1, Cdk8, Rnf38, Mblac2, Insig2, Ercc6, Pygl, Ubl7, Alg3, Marf1, Cercam, Zbtb33, Fmnl3, Tsc22d4, Zfp213, Klf7, Chtf8, Arrb2, Mon1a, Arpc3,
Gcn1, Heca, Fam120a, Trim68, Senp2, Tex30, Tbp, Nars2, Ccdc12, Slc17a5, Ddrgk1, Mcm8, Pip5k1a, Phf20l1, Ap1g1, Jmjd6, Pa2g4, Igf2r, 4930524J08Rik, Abca2, Crocc, Axin1, Gipc1, Dhx38, Diaph1,
Eef1akmt2, Dnai4, Aqp11, Uhmk1, Eipr1, Mastl, Ddx24, Cotl1, Nxf1, Ddx50, Ropn1l, Tbc1d25, Ovca2, Rhbdd2, Exoc8, Etfrf1, Eif4a2, Phactr4, Ciz1, Sema4d, Cptp, Zbtb7b, Map3k2, Top3a, Nckap1l,
Klhdc4, Stab1, Bcl7c, Hrh3, Dmxl1, Exoc2, Dcbld2, Lrp12, Plcb4, Asrgl1, Ywhaz, Fbxl6, Prkaca, Tatdn2, Cd1d1, Ctnnb1, Msh3, Hes1, Zfp341, Paqr3, Tmem192, Acyp2, Ptpn21, Dhdds, Mob4,
Pdf, Tpmt, Atp2a2, Hepacam2, Zfp383, Derpc, Fth1, Ccdc6, Tmem179b, Hdgf, Eif2b2, Ldlr, Lrrc47, Gigyf2, Ngdn, Cep85, Fam199x, Eno1, Ttc12, Cbx4, Eif2b4, Dnaja2, Tom1l2, Pdk1, Rnf185,
Pkn1, Stxbp1, Insig1, Hmgxb4, Rdh5, Ppard, Slc52a2, Gucd1, Ggt1, Rrn3, Ost4, Ufsp1, Gfer, Mtres1, Fitm2, Fahd2a, Stard9, Dpp3, Mms19, Cnot1, Rassf7, Cdc42bpa, Ap1b1, Thap12, Msantd2,
Yy2, Rps27, Esyt1, Agl, Ndufb2, Sgk3, Dusp3, Brca2, Coq10b, Rrs1, Git1, Nras, Tle6, Foxn2, Zyx, Rbm25, Nqo2, Mkrn1, Btg3, Serbp1, Tm2d1, Nherf1, S100a6, Secisbp2, Chsy1,
Max, Snap29, Rfx2, Esco1, Atosa, Uba52, Xpot, Cnot6l, G2e3, Serac1, Serf2, Zfp512, Rnf141, A930002H24Rik, Wdr7, Kdm5c, 1700056E22Rik, Pxn, Pex11g, Polr3h, Adamtsl5, Dstyk, Erp44, Ppargc1b, Pam,
Med26, Iars1, Slpi, Rpl35, Arid2, Myo1d, Gm43720, Itfg1, Mrps22, Abhd18, Amdhd1, Msl2, Ptges3, Naglu, Naf1, Triobp, Kifc1, Prkag1, Atpaf1, Dnajb5, Man2c1, Txnl4a, Emc6, Nipbl, Ap2m1,
Trim37, Tyw5, Fam161b, Ccdc88b, Spc24, Zmiz1, Kdm3b, Sh3yl1, Phf8, Luc7l, Tapbp, Psma1, Eif3i, Cyth3, Galt, Mef2c, Prkcb, St6galnac4, Sun1, Ano6, Entpd5, Med28, Ppfia3, Tmem123, Aasdh,
Traf3ip3, Trim17, Elovl6, Tcf4, Tgfbr1, Surf2, Unc119b, Rnf11, Cog2, Mier1, Zfp64, Slc38a1, Zfp729a, Rps6kb2, Xrra1, Chd7, Itpr3, Tardbp, Ncapd2, Josd2, Lrrfip1, Rpl18a, Ppp4r4, Naa10, Agap3,
Gm10549, Ergic2, Arl4a, Hnrnpa2b1, Zdhhc7, Mtif2, Zeb2, Zfp408, Helb, Cks2, Cd300lf, Mcm10, Gclm, Zfp628, Spidr, Mzf1, Ago2, Ccin, Rpf2, Cfap46, Mfsd8, Ggnbp2, Pole4, Klhl26, Lig1,
Nceh1, Mlf1, Mars2, Rapgef1, Cdk5rap2, Tep1, Piga, Atxn7l1, Zfp738, Cdipt, Crybg2, Tbc1d14, Rbm42, Etv4, Kras, Vps37c, Zmym3, Ftl1, Cand2, Pogk, Phtf1, Brms1, Slc16a1, Nkiras2, Plekha8,
Arhgap24, Mkln1, Cenps, Cep164, Pigm, Lyrm1, Cox6c, Vps72, Pex16, Prkab1, Mtmr4, Tzmp1, Cd68, Vamp2, Amdhd2, Cep295, Desi1, Dhps, Gns, Knop1, Stoml1, Calm3, Eed, Phkb, Kidins220,
Pgbd5, Safb, Def6, Polr2c, Lrp11, Cdkn2aip, Fam220a, Prpf38a, Anapc4, Ptpn7, Elac2, Camkmt, Irak3, Flii, Trappc9, Jup, Trnt1, Pfdn1, Znrd2, Chmp7, Camk2g, Eef1akmt3, Rps12, Tbc1d31, Zfp11,
Hectd3, Plxnd1, Ston2, Mtfp1, Wrn, Snrpe, Afg1l, Dnajc13, Tmtc4, Rabl2, Plekhf2, Ube2s, Nolc1, Hrob, Eif2b5, Slc39a11, Ndufs2, Rpl34, Prcp, Hipk1, Lmtk2, Gpatch4, Castor1, Dgkz, Scg2,
Nme3, Nadk2, Srcap, Srd5a1, Ss18l2, Serf1, Sik1, Tlk2, Atf6, Ccdc191, Sptbn4, Poldip2, Ctsd, Ppp1r12b, Eloa, Kat7, Mmadhc, Poll, Timm50, Sart1, Gm5475, Klra5, Trps1, Herc4, D5Ertd579e,
Trib3, Rab13, Man1c1, Oser1, Ythdc1, Dusp7, Bud23, Abtb1, Gtf2a1, Ttll13, Atp7a, Slc7a1, Slc7a5, Plbd2, Sav1, Ctdsp2, Rnpepl1, Mbtps2, Thap3, Zfp457, Asb8, Ddx20, Tradd, Ppp1cb, Gtf2a2,
Chpf2, Elp2, Cyth4, Fxr1, Park7, Ppat, Uck2, Map3k7, Hmgxb3, Epha7, Kctd13, Terf1, Mis18a, Nfyc, Snx27, Aar2, Spi1, Rgl1, Fzd4, Mtm1, Ccne2, Ido1, Ccdc43, Pbdc1, Stk24,
Sh3tc1, Trit1, Btbd8, Oscp1, Prkca, Ap2b1, Cry1, Gmfg, Sec16a, Uspl1, Cemip2, Abcb4, Gtf3c6, Cox5a, Hcn3, Pnisr, Eif2ak3, Zfp974, Mapk6, Sft2d1, Trappc10, Hip1, Myorg, Pafah1b3, Scfd2,
Acad12, Get4, Stk17b, Mpp7, Sdf2, Rock2, Smdt1, Bclaf3, Srl, Fndc3a, Psmc4, Lrrc49, Pdia6, Tbc1d10a, Pot1a, Mrpl28, Micu1, Cdk5rap1, Tecpr1, Atp6v1e1, Phf13, Exosc7, Kdm1a, Golga2, Cenpf,
Cactin, Ube2t, Cct4, Exoc5, Zfp58, Srpra, Usp19, Tmem223, Larp7, Mad2l1, Dennd1b, Tceanc2, Mipol1, Prpf6, Slc25a28, Dcp1a, Sik2, Med10, Gstz1, Calm2, Ccno, Rnf14, Ogt, Trnau1ap, Rack1,
Nuf2, Spag5, Epg5, Letm1, Snrpa1, Ankrd27, Mrpl20, Osbpl1a, Shmt1, Mnd1, Rasd2, Nup153, Cdkl3, Strn4, Rcl1, Tmem208, Phtf2, Gtpbp10, Arhgef7, Vps33b, Akap11, Rpl31, Zfhx2, Vmn1r4, Slc43a2,
Tmem168, C1galt1, Atmin, Ddx31, Btg1, Kpna3, Rabggta, Chm, Rb1cc1, Dgke, Trmt112, Chd8, Cog6, Zfp318, Xpo4, Adprh, Ctbp1, Capn5, Heatr5a, Supt5, Ap1s1, Cdca5, Cers6, Dnajc30, Prkab2,
Nyap1, Dcaf6, Plk1, Ccdc18, Mrps17, Tusc2, Fabp5, Dop1b, Mpz, Eftud2, Polr3c, Eeig2, Lman2l, Dnlz, Hivep1, Xndc1, Sik3, Ube3a, Zfp512b, Ranbp9, Trap1, Zswim9, Ippk, Mmd, Impdh1,
Nipsnap3b, Pkp2, Ftsj1, Eny2, Rnf25, Dcaf5, Angptl8, Nop14, Mrpl58, Erfe, Ciao2a, Thnsl1, Lrrc8b, Pigp, Ciapin1, Wdr75, Plk4, Tsn, Cdc42ep4, Lrrc61, Dnajc24, Sfmbt1, Shoc2, Polr2e, Slc16a10,
Tex14, C2cd3, Pink1, Slc5a3, Tbc1d1, 2310061I04Rik, Heatr6, Wipi1, Akap1, Rragc, Picalm, Gatm, Syngr4, Dot1l, Cds2, Kif3a, Itpr2, Cracdl, Ttc3, Fmnl1, Vps11, Meis2, Prkrip1, Brme1, Sdhb,
Rtkn2, Urod, Ndufa7, Eml2, Zfp276, Taf3, Fdx2, Rdm1, Pak1ip1, Ugp2, Kifap3, Rpe, Pex5, Srek1ip1, Dennd1a, Gfod1, Vps18, Itgb5, Rell1, Ddx21, Pdik1l, Atp5mc1, Cox14, Gm26920, Map2k7,
Stard6, Pbx3, Rpl41, Gm21985, Zfp710, Upk1a, Cdiptos, Wwp1, Atr, Nmt2, Rab40c, Pccb, Nsfl1c, Ntan1, Abcf2, Ints5, Tmem147, Gdf9, Zmym5, Foxk1, Sp4, Glrx3, Gm10699, Cdk5, Nit1,
Cisd2, Clasrp, Ppp1cc, Adcy9, Elovl5, Gaa, Tubg1, Dgcr2, Qtrt2, Bbip1, Zbtb5, Arhgap1, Ubl3, Ift22, Nedd4, Apoo, Srp14, Rhobtb1, Ell, Dhx30, Rhno1, Camkk1, Il3ra, Cdc16, Rbm15,
Tmem170, Dolk, Nol10, Tor1b, Arih2, Eif5a2, Ist1, Smarcd2, Lect2, Rnf169, Mthfr, Vdac2, Emc1, Gm5447, Map3k15, Actr10, Trim3, Mettl18, Nemf, Tfam, Zfp949, Cwf19l1, Txndc16, Tln1, Coa6,
Syngap1, Eid1, Aifm2, Zfp157, Otulinl, Ablim2, Add1, Slc25a13, Slc25a5, Uqcrc1, Mfap1b, Snx12, Dusp16, Gosr2, Lrrc24, Tmem161b, Rapgef6, Tm7sf2, Card19, Tfip11, Tvp23b, Ctbp2, Zw10, Runx3, Rassf5,
Rrm1, Wdr73, Timeless, Hic2, Hexa, Egr1, Smchd1, Abraxas2, Mrpl48, Pigg, Dusp10, Kiaa0895, Slc49a4, Mdm2, Klhdc8b, Cmpk2, Iffo2, Mtus1, Pi4k2b, Slc60a2b, Ing4, Crbn, Enc1, Zfp106, Ss18,
Ubxn1, Fkbpl, Dap, Capn7, Ciao3, 1810062G17Rik, Crls1, Dnali1, Zdhhc13, Map3k14, Mdc1, Srrm3, Tada1, Slc25a16, Eprs1, Atad1, Herpud1, Mindy1, Dctn6, Pus1, Plekhb2, Ttc5, Polk, Emc8, Tmtc3,
Cwc27, Zfp691, Erich5, Mtmr6, Sh3glb2, Usp28, Zdhhc20, Sidt2, Padi2, Tnfaip3, Bhlhe40, Grsf1, Rps6ka3, Acadm, Tsga10, Msl1, Rrp1, Dmtf1, Parp2, Lss, Naa30, Dnaaf1, Ets1, Pdxk, Fcho2,
Cux1, Tnfaip6, Stx8, Ptpn6, Rnf122, Ssbp2, Plekhg1, Leprot, Npc2, Tsen34, B4galt5, Foxa3, Dhx8, Mmp8, Mlst8, Dennd11, Ly75, Ints4, Nfic, Nudt18, Utp4, Mefv, Hnrnpu, Hinfp, Pdcd6ip,
Spry2, Nup133, Spsb1, Camk2n2, Rabgef1, Sympk, Ikzf2, Mrps2, Polb, Psmg2, Sfxn1, Nuak2, Evi2b, Marcksl1, Mpv17l, Aip, Prelid1, Ddit4, Pld4, Ppp2r5b, Rnf157, Arl6ip4, Arl8b, Ghr, Ccdc28b,
Tmem198, Rps5, Adipor2, Carnmt1, Bckdhb, Chpt1, Cdin1, Rad51d, Aebp2, Gnl1, Pwwp3a, Lypla1, Arid4b, Eps15l1, Opn3, Slc45a4, Slc35a1, Ppp2r5a, Thyn1, Slc35b1, Mier3, Mrps24, Ecd, Ugdh, Kif16b,
Inka1, 4930519P11Rik, Thg1l, Daxx, Clcn6, Atxn2, Ift52, Klhl21, Smim11, Dph2, Ptrhd1, Pdcd5, Camta1, Ogdhl, Gna11, Zfp933, Gba2, Dhx15, Naa35, Pigu, Osbpl2, Arl5b, Herc2, Trio, Rpl14,
Tifab, Nek6, Pdrg1, Cdyl, Zfp790, Ak6, H2bc18, Eif2ak4, Wdr24, Depdc1a, Malsu1, Atp9b, Man1a2, Akip1, Zfp994, Ergic3, Bcl2, Tfb2m, Fktn, Tmub1, Stk40, Lmln, Dohh, Abca17, Arhgap22,
Fbxl18, Pcna, Ddx59, Mpg, Dnm2, Plekhg3, Bsg, Nelfb, Pus7l, Rab10, Mlh1, Cdc42bpb, Zscan2, Ptma, Tnfrsf14, Lamtor5, Xab2, Ap3m2, Tsen15, Dffa, Rabgap1, Slc39a6, Macroh2a1, Kntc1, Zmiz2,
Nhlrc1, Cers5, Vti1b, Tmed4, Rgcc, Dcaf8, Trmt6, Cass4, Tiparp, Clasp1, Ipo8, Tent4a, Tbccd1, Mocos, Trim30b, Emc2, Map7d1, Sass6, Arhgef1, Rad23b, Ttll5, Rps6ka5, Hectd4, Trappc13, Crem,
Spry1, Gm27021, Srp68, Ttll7, Igsf8, Polr2m, Cfl2, H3c2, Plcb3, Ube2e1, Atg14, Ptprs, Sbno2, Wipf2, Emg1, Bcar3, Trmt5, Cc2d1a, Bud31, Slain2, Gm6658, 1110004F10Rik, Ybx3, Rmnd1, Smarca5,
Tomm20, Nufip2, Nudt21, Mprip, Pi4ka, Snip1, Thumpd2, Dnaja1, Caap1, Tubgcp4, Tmem143, Atp2b4, Clp1, Slc7a6, Zfp719, Lemd2, Agfg2, Tpm1, Lcmt2, Scfd1, Plpp1, Celf5, Ppp1r18, Plekhg2, Trp53inp1,
Errfi1, Fus, Pank2, Api5, Alg11, Micos13, Znrf3, Bad, Srrd, Nacc1, Kctd5, Tecr, Hsd17b8, Kat14, Ipo9, Pecr, Lrrc8d, Zbtb38, Cul4a, Tceanc, Eif4ebp2, Tdp2, Cxxc4, Raly, Cyp24a1,
Sf3b1, Bax, Polr1has, Zfp704, Ero1b, Wdr37, Adrm1, Dtwd1, Abraxas1, Hhex, AU041133, Abhd10, Magoh, Scp2, Zscan20, Ddit3, Banf1, Hoxa7, Crtc1, Ccdc127, Slco4c1, Pxk, Ndufb5, Hsdl1, Kif9,
Zfp771, Mrps33, Rab27a, Tnpo2, Mrps11, Tbc1d20, Elf2, Dennd10, Synrg, Zfp493, Leng8, Exosc9, Pafah1b1, Pef1, Ptk2, Lhx1, Plppr2, Smim12, Drc3, Timm17a, Rin3, Pkig, Sptssa, Rpl7a, Sigmar1,
Phip, Ppara, Gm37988, Psmd6, Atp5mj, Mettl13, Zfp322a, Mocs2, Ylpm1, Ccnh, Arhgap30, Nsmce2, Mrgbp, Mtch1, Fbxo22, Nap1l4, Usp5, Asph, Ppm1b, Cbx1, Fbxo38, Rfc3, Dzank1, Zscan12, Ece1,
Psmd5, Eid2b, Mcm3, Abcb9, Ap1g2, Cep192, Hspa14, Serp1, Med30, Cbln3, Gda, Nol11, Mrps5, Anxa6, Nphp3, Rsrc1, Blvra, Sir2l1, Usp32, Arfip1, Rpa1, Mat2b, Metrn, Msl3, Gopc,
Cln5, Csrp2, Zhx3, Dclk2, Nbas, Uqcc1, Antxr2, Mrpl2, Lsr, Paics, Cmtm4, Pno1, Opa3, Lrsam1, Pdxdc1, Ogfod1, Tctn3, Aloxe3, Erg28, Senp6, Tmem266, Hgs, Dele1, Mfsd1, Tbca,
Tmem9b, B3galnt2, Cep63, Ccdc93, Prr12, Tubgcp6, Mfap3l, Ift25, Mis18bp1, Abhd17b, Cpped1, Nckipsd, Polr2j, Kansl3, Ppp1r8, Snx29, Ubac1, Gcnt4, Cxcr4, Saal1, Mrpl55, Cgrrf1, Gadd45g, Rab5a, Ino80c,
Copa, Tmem214, Hilpda, Ptcd1, Pacs1, Pabpc4, Stk36, Hadha, Rabep1, Lmnb1, Unc13a, Atp6v0b, Tha1, Syk, Nkap, Ipo13, Shprh, Pitpna, Nsmce3, Prdx5, Faim, Kif5b, Fpgs, Mterf4, Retreg3,
Pfdn4, Bmal1, Tnpo3, Cntnap1, Cdk11b, Cep78, Zfp438, Zfp235, Usp2, Phka2, Slc37a4, Snrpb2, Tssk6, Iqck, Mtx3, Tex2, Rps26, Sec22c, Hus1, Mtmr1, Haus6, Tox4, Rps3a1, Fan1, Wrnip1,
Suclg1, Oxnad1, Adprs, Sema6a, Golgb1, AU040320, Arf5, Pet117, Faf2, Armh3, Eif1ad, Rpp38, Fam241a, Ext2, Mob3c, Dnajc27, Ring1, Rtraf, 4933424G06Rik, Farp2, Pogz, Mcm2, Akap10, Lias, Ctnna1,
Rpl13, Cstf3, Fam90a1b, Pex14, Cops8, Mvk, Thumpd3, Mettl26, Faap100, Rfk, Mesd, Ezr, Tmem259, Tmem80, Ccdc87, Nxn, Sirpa, Ppih, Pom121, Erp29, Tmem106b, Lcorl, Ndufv1, N4bp1, Lpcat3,
Kansl2, Tex10, Capza2, Maf1, Cisd3, Nudt6, Ap4m1, Epm2aip1, Atosb, Mllt10, Kif18b, Rasal2, Tob1, Mpnd, Dvl2, Ccdc124, Armh1, Orc5, Rnf44, Dcun1d1, Mitd1, Zbtb44, Nipsnap2, Chtop, Get1,
Drg2, Mrto4, Chchd2, Twnk, Dnajc8, Coa5, Arpp19, Snapc2, Uhrf1, Pcsk7, Trub1, Trim46, Adam15, Nfkb1, Klhl20, C1ql4, Lysmd3, Mrps27, Serinc1, Comtd1, Oard1, Rab3d, Tspan32, Fam133b, Tanc1,
Akr7a5, Nudt17, Nipa2, Coa7, Skic8, Ankrd22, Ing1, Msto1, Cdc73, Sec61b, Klf3, Npcd, Bop1, Lonp1, Frg2f1, U2surp, Mtln, Luc7l2, Yif1b, Pfkfb4, Mbnl3, Acly, Cdnf, Stk38, Dgat1,
Plek, Rnf6, Rnf130, Tmed7, Coil, Tmem177, Eif1b, Ubqln2, Ect2, Dclre1b, Krcc1, Ctsl, Dnajb11, Caprin2, Tnfaip1, Naa40, Dnah1, Zfp748, Mcm7, Mapk3, Zfp609, Gemin5, Ermp1, Tmem170b, Cpox,
Fam221a, Dhx29, Hint3, Rcbtb1, Pnpla2, Mapre2, Dhdh, Mroh1, Lnpk, Ip6k2, Tmem167b, Zfp82, Snai3, Mex3a, Nmbr, Brpf3, Soat1, H3c1, Pdcd2l, Mcmbp, Smarcc2, Tbc1d9b, Mcrip2, Rnf121, Vars1,
Cic, Parp3, Srprb, Faap20, Yars1, Lsm11, Ficd, Abhd4, Golim4, Klf4, Dhx16, Fra10ac1, Prxl2c, Ttyh3, Pkn2, Rhof, Zfp607b, Ssr2, Gfm1, Trim25, Gpn2, Gtf3c4, Ormdl1, Emb, Ccdc186,
Impa2, Dok3, Prepl, Extl3, Usp33, Cyb5d2, Macf1, Abce1, Rtel1, Kif19a, Ddb1, Ppp1ca, Dync1li2, Spring1, Higd2a, Phc3, Stk11ip, Smurf2, Ptprn2, Ankrd13d, Galk2, Stk10, Dcaf12, Thap1, Sox12,
Cdc42se2, Usp30, Fkbp5, Lonp2, E2f8, Uvssa, Fam43a, Acot13, Gnb2, Raf1, Gm10190, Catsper2, Mgme1, Pgghg, Fam114a2, Atp2b1, Lclat1, Ilf3, Clk3, Eif2a, Rc3h1, Alyref2, Ccdc25, Mcfd2, Dgcr8,
Pip4k2a, Drc4, Slc25a20, Them4, Lsm2, Scaf1, Lzts2, Sil1, Smad2, Zfp280d, Sh3bgrl3, Gpr137, Wdr45b, Ralb, Vps28, Desi2, Mitf, Acaca, Rps17, Crip2, Dnajb12, Cars2, Dctpp1, Gm42878, Exosc1,
Cert1, Acap2, Blmh, Ube2g1, Ndufb3, Ifnar1, Pnpo, Cct8, Ttc1, Acap1, Sec23a, Pknox1, Gpr180, Tmem169, U2af2, Kxd1, Clpb, Poc5, Ppm1a, Gne, Tbl1xr1, Fam193b, Bin3, Ndufab1, Atg4c,
Unc50, Rubcn, Lrrc40, Cdk5rap3, Atat1, Tubb5, Trappc3, Fzd9, Cdip1, Zdhhc6, Slc22a15, Ccdc102a, Siah1b, Vps13d, Wipi2, Pfdn2, Zfp759, Gle1, 4931422A03Rik, Hadhb, Abca7, Usp12, Dnajc11, Dlgap4, Rbx1,
Rab11fip1, Wasl, Srsf11, Snrpc, Dcaf13, Dock3, Smad3, Mthfsd, Wdfy3, Pex7, Ulk1, Maff, R3hdm4, Dzip3, Lipt2, Ocrl, Ube3c, Kbtbd7, Slc23a2, Ddx27, Lamp1, Twf2, Kbtbd3, Capn10, Rsrc2,
Thbs4, Vps50, Rab2b, Gtf2b, Cul2, Zbtb43, Ndrg3, Zbtb6, Map1lc3b, Fbxo48, Bach1, Dpp7, Aimp1, Rab7, Nfs1, Prpf39, Cd63, Ilk, Tmem59, Ak9, Mtg1, Nbeal2, Mtpap, Lzic, Eif3k,
Fis1, Zfp69, Tpk1, Ppp2cb, Scamp5, Ncam1, Nomo1, Slc12a6, Ets2, Zfyve1, Ywhah, Tdg, Pck2, Tbcc, Lrp6, Tbc1d8b, Sap30bp, Acvr2b, Rab21, Cast, Cfap298, Xiap, Tnnt1, Slc4a1ap, Nmnat1,
Tmem65, Tab1, Mtfr1l, Nup93, Itpripl2, Katnal2, Baz1a, Dram1, Atox1, Zfp747, Zfp652, Cnot11, Bckdk, Ociad1, Ggct, Socs2, Zfp598, Ankrd6, Peak1, Atg9a, Zfp281, Poln, Sertad3, Cops7a, Cd164,
Sp1, Taf4b, Prkdc, Psmd2, Ifngr1, Gtf2h5, Endov, Alcam, Cdc14a, Ubr4, Naxd, Pdap1, Ints11, Dipk1b, Mtmr14, Tada2a, Nup214, Fam135a, Bicdl1, Mynn, Papss1, Ehmt1, Usp31, Prkag2, Dpf2,
Rad51c, Psmb7, Fcsk, Nfx1, Itga6, Ppp1r37, Rasl2-9, Shf, Ccnl1, Tram2, Sucla2, Mdn1, Spaca6, Ldha, Slc7a6os, Slc26a2, Thbd, Man2a2, Nudt2, Pcgf3, Cmpk1, Ccdc116, Cip2a, Pgd, Mepce,
Sub1, Dctn1, Hnrnpa0, Zfp36l2, Eaf1, Dek, Ssc4d, Tmem101, Spdya, Gapvd1, Psmb8, Psen2, Bcl2l1, Otud4, Eif5b, Tagln2, Nrep, Mospd3, Ube2g2, Mrpl49, Cpt2, Orai2, Tmem41b, Smcr8, Yrdc,
Surf1, Top2b, Taf1b, Agfg1, Ccdc107, Mapk1ip1, Tnfrsf12a, Ttc7, Otud7b, Hmgcr, Ripk2, Wdr38, Diablo, Ift54, Ube2h, Cd82, Zfp277, Apba1, Ndufa6, Ppp1r21, Fam72a, Cox4i1, Polr3gl, Brd9, Rps29,
Slc35e2, Wdr18, Ranbp6, Nudt7, Ankrd9, Cep120, Bcat2, Srsf10, Dido1, Tmem8b, Synj2bp, Disp1, Slc66a3, Slc2a13, Med4, Fanca, Vamp4, Dhrs7, Vps33a, Rbm12, Sf3b2, Nt5c3, Unc45a, Trim59, Capns1,
Dhx35, Ssbp4, Agpat3, Zkscan5, Lsm3, Twsg1, Hspa9, Mpc2, Slc39a13, Slc25a15, Zbtb49, Madd, Enoph1, Nagpa, Srgap2, Ctnnbl1, Ppp1r16b, Pdgfra, Pebp1, Bloc1s5, Tmbim4, Lgals8, Supt4a, Myo6, Taf11,
Rad51ap1, Ankrd16, Kiaa1522, Slc30a6, Phlda3, Usp22, Iqcc, Prdm10, Mis12, Mrpl4, Pcgf5, Rgs9bp, Slc25a32, Ddias, Neu1, Zfx, Slc35e3, Gpr157, Eif1, Edc4, Pard3, Zcchc4, Lsm8, Tpt1, Lcp1,
Zfp41, Commd2, Pag1, Enkur, Med13, Gnaq, Mrpl39, Mccc1, Stxbp5, Ddx39b, Ids, Rev1, Tomm34, Prss27, Naxe, Crlf3, Sars2, Rab6a, Hmgcl, Snrpg, Slc36a4, Mycbp2, Dusp11, Tab2, 3110070M22Rik,
Tgfb3, Mtnap1, Hal, Fgfrl1, Lysmd4, Tspan17, Mettl14, Raph1, Nup205, Tmem167, Dcp2, Pds5b, Slc9a1, Pacs2, Ift172, Rasl11b, Ezh1, Glrx5, Mapkap1, C730034F03Rik, Kctd7, Smg8, Phf14, Nsun6, Cspp1,
Zfp292, Noc2l, Golga7, Zfp644, Fbxo10, Hs6st1, Clcn5, Top3b, Erh, Zfp708, Ilkap, Sumo3, Cyp20a1, Slc19a1, Smarcd3, Yju2b, Acadsb, Rara, Zfp729b, Dip2b, Golga3, Coa4, App, Brox, Ndufs5,
Glyr1, Med31, Hps4, Nme1, Zfp65, Sp3, Bicd2, Tdp1, Pagr1b, Lrrc42, Malt1, Tars1, Zfp639, Dhrs13, Zfp236, Dkc1, Zmym6, Arrdc3, Kptn, Dynlt4, Gcc2, Uba6, Ndufc1, Mknk2, Tmem53,
Prdm15, Adam17, Six1, Rab5c, Fech, Relb, Mrps23, Slc38a6, Zbtb12, Guk1, Dennd6a, Cdkn3, Rbm12b2, Cdk20, Tmem120b, Relt, Krtcap2, Gan, Trip12, Rnf123, Fam117b, Add3, Tmf1, Nit2, Cant1,
Hdhd2, Hps3, Tmem87a, Dcakd, Arl8a, Chic2, Ahnak2, Slf1, Nkiras1, Sesn2, Cdca7l, Mon2, Senp7, Arnt, Zfp382, Bmf, Cpsf4, Pik3r3, Vrk2, Mto1, Morn5, Foxp1, Cse1l, Lamtor1, Fig4,
Fam8a1, Slc25a44, Surf6, Spopl, Ssbp1, Maco1, Cep57l1, Arih1, Aurka, Brwd1, Aagab, Dnase1l3, Trip10, Dcaf7, Smg7, Zfp866, Setd6, Ubr7, Psmc6, Pycr1
